Set: PMC7718646 F1
Species: Homo sapiens
Database: Enrichr library PFOCR Pathways 2023
Study: PMC7718646
Set type: genes read from a pathway figure of a published paper
Resource: https://pfocr.wikipathways.org/

Genes (9):
- BAD (BCL2 associated agonist of cell death)
- EGF (epidermal growth factor)
- EGFR (epidermal growth factor receptor)
- HIF1A (hypoxia inducible factor 1 subunit alpha)
- MTOR (mechanistic target of rapamycin kinase)
- PFKL (phosphofructokinase, liver type)
- PRMT9 (protein arginine methyltransferase 9)
- PTEN (phosphatase and tensin homolog)
- ZNRF3 (zinc and ring finger 3)
